Free sialic acid storage disease, infantile form
Homo sapiens, Orphanet rare diseases and associated genes

Identifier: ORPHA:309324
Parent terms: is a Free sialic acid storage disease; is a Lysosomal storage disease with skeletal involvement

Associated genes (1):
- SLC17A5 (solute carrier family 17 member 5): disease-causing germline mutation(s), PMID:20301643
